GO term: binding of sperm to zona pellucida
Species: Canis lupus familiaris
Database: Gene Ontology annotations
Description: The process in which the sperm binds to the zona pellucida glycoprotein layer of the egg. The process begins with the attachment of the sperm plasma membrane to the zona pellucida and includes attachment of the acrosome inner membrane to the zona pellucida after the acrosomal reaction takes place.
Identifier: GO:0007339
Parent terms: is a sperm-egg recognition
Aspect: biological process
Evidence codes: IBA biological aspect of ancestor; IEA electronic annotation; IMP mutant phenotype; ISS sequence or structural similarity

Genes annotated directly (5):
- IZUMO1 (izumo sperm-oocyte fusion 1): involved in, IBA
- ZP2 (zona pellucida glycoprotein 2): involved in, IBA; IEA; ISS PMID:22472438
- ZP3 (zona pellucida glycoprotein 3): involved in, IMP PMID:12052239; IBA; IEA
- ZPBP (zona pellucida binding protein): involved in, IEA; IBA
- ZPBP2 (zona pellucida binding protein 2): involved in, IEA; IBA

Genes annotated directly: involved in, IBA; IEA (11):
TEX101 LOC119877581 LOC607729 ZP4 LOC482849 LOC119875695 A0A8I3NU22 ADAM2 FETUB ADAM1A LOC475575

Genes annotated directly: involved in, IEA (5):
ADAM18 SPACA4 SPA17 PRSS55 FER1L5
